Acute mast cell leukemia
Homo sapiens, Orphanet rare diseases and associated genes

A rare systemic mastocytosis characterized by the presence of at least 20% usually immature and atypical mast cells in bone marrow aspirate smears. In classic mast cell leukemia, mast cells account for at least 10% of peripheral white blood cells, although the aleukemic variant with less than 10% mast cells is more common. C-findings (cytopenias, hepatomegaly, ascites, portal hypertension, splenomegaly, skeletal lesions, malabsorption), indicative of organ damage due to mast cell infiltration, are usually present at diagnosis, while skin lesions are absent in most cases. Prognosis is generally poor.

Identifier: ORPHA:566393
Parent terms: is a Mast cell leukemia

Associated genes (1):
- KIT (KIT proto-oncogene, receptor tyrosine kinase): disease-causing germline mutation(s), PMID:25729733 PMID:22324351
